Relations of Homo sapiens KLHL28 in curated interaction databases, through Pathway Commons

KLHL28 interacts with AKAP11 (IntAct/BioGRID) [PMID 28514442, 33961781]; ALB (BioGRID) [PMID 33961781]; APOA1 (BioGRID) [PMID 33961781]; CAAP1 (BioGRID) [PMID 33961781]; CUL3 (IntAct/BioGRID) [PMID 21145461, 28514442, 33961781, 34591642, 35563538]; CUL7 (IntAct/BioGRID) [PMID 28514442, 33961781]; FBXL17 (IntAct/BioGRID) [PMID 28514442, 33961781]; HNF4A (BIND) [PMID 14988562]; IPP (IntAct/BioGRID) [PMID 28514442, 33961781]; KLHL13 (IntAct/BioGRID) [PMID 28514442, 33961781]; KLHL14 (IntAct/BioGRID) [PMID 28514442, 33961781]; KLHL21 (IntAct/BioGRID) [PMID 28514442, 33961781]; KLHL24 (IntAct/BioGRID) [PMID 28514442, 30190310, 33961781]; KLHL26 (IntAct/BioGRID) [PMID 28514442, 33961781]; KLHL9 (BioGRID) [PMID 33961781]; NUDCD3 (IntAct/BioGRID) [PMID 28514442, 33961781]; PADI6 (BioGRID) [PMID 33961781]; PRKACB (IntAct/BioGRID) [PMID 28514442, 33961781]; PRKAR1A (BioGRID) [PMID 33961781]; PRKAR1B (BioGRID) [PMID 33961781]; VAPB (BioGRID) [PMID 33961781]; VIRMA (BioGRID) [PMID 29507755]; YTHDC1 (BioGRID) [PMID 34048709]; ZBTB3 (BioGRID) [PMID 33961781].
KLHL28 is in a complex with CUL3 (IntAct) [PMID 14681455, 24959344, 29249570, 35580799]; RBX1 (IntAct) [PMID 14681455, 24959344, 29249570, 35580799].